# Glt8d2

Organism: Mus musculus
Source: miEAA, NPInter precursor

microRNAs (2):
- mmu-mir-23b
- mmu-mir-23a
